Organism: Homo sapiens
Source: Enrichr library PheWeb 2019
Set type: genes mapped to variants associated with a trait
Resource: http://pheweb.sph.umich.edu/

Genes (10):
TVP23A, MYEOV, SP4, FBXW7, LINC00923, GABRQ, FAM86B2, AEBP2, LRP1B, DCLRE1C

Gene set: Malignant neoplasm of ovary
